Organism: Rattus norvegicus
Source: miEAA, GO Annotations indirect mature

microRNAs (29):
- rno-let-7a-5p
- rno-miR-1-3p
- rno-miR-106b-5p
- rno-miR-146a-5p
- rno-miR-15b-5p
- rno-miR-16-5p
- rno-miR-17-5p
- rno-miR-181a-5p
- rno-miR-18a-5p
- rno-miR-199a-5p
- rno-miR-19b-3p
- rno-miR-206-3p
- rno-miR-20a-5p
- rno-miR-21-5p
- rno-miR-221-3p
- rno-miR-222-3p
- rno-miR-29a-3p
- rno-miR-30a-5p
- rno-miR-30b-5p
- rno-miR-30c-5p
- rno-miR-34a-5p
- rno-miR-351-3p
- rno-miR-378a-3p
- rno-miR-378a-5p
- rno-miR-433-3p
- rno-miR-542-3p
- rno-miR-7a-5p
- rno-miR-7b
- rno-miR-93-5p

microRNA set: ubiquitin protein ligase binding (GO:0031625)
